GO term: Cajal body
Species: Canis lupus familiaris
Database: Gene Ontology annotations
Description: A class of nuclear body, first seen after silver staining by Ramon y Cajal in 1903, enriched in small nuclear ribonucleoproteins, and certain general RNA polymerase II transcription factors; ultrastructurally, they appear as a tangle of coiled, electron-dense threads roughly 0.5 micrometers in diameter; involved in aspects of snRNP biogenesis; the protein coilin serves as a marker for Cajal bodies. Some argue that Cajal bodies are the sites for preassembly of transcriptosomes, unitary particles involved in transcription and processing of RNA.
Identifier: GO:0015030
Synonyms: coiled body
Parent terms: is a nuclear ribonucleoprotein granule
Aspect: cellular component
Evidence codes: IBA biological aspect of ancestor; IEA electronic annotation; ISS sequence or structural similarity

Genes annotated directly (1):
- SMN (survival motor neuron): located in, IEA; ISS | is active in, IBA

Genes annotated directly: located in, IEA (36):
DDX46, LSG1, DKC1, MIR1843, LSM10, HINFP, ANGEL2, PHAX, ICE1, USH1G, AK6, PRPF31, MIR1839, SMNDC1, SART1, FRG1, HMBOX1, ISG20, NOP58, EFTUD2, HSPB7, SART3, VRK1, TGS1, SIRAL1,
HABP4, ZNF473, ICE2, PRPF4, CDK2, PRPF3, TOE1, NPAT, OIP5, GEMIN4, SNRPC

Genes annotated directly: is active in, IBA | located in, IEA (6):
COIL ZPR1 FBLL1 WRAP53 USPL1 FBL

Complexes and other annotated entities (2):
- familiaris (dog) scRNA (ENSCAFG00030000008.1): located in, IEA
- familiaris (dog) scRNA (ENSCAFG00040000028.1): located in, IEA
